# CLK3 (CDC like kinase 3)

Organism: Homo sapiens
Source: KEA3, mentha library
Content: binding partners from mentha

Interacting proteins (100):
- AHCYL2 (adenosylhomocysteinase like 2)
- APP (amyloid beta precursor protein)
- BCLAF1 (BCL2 associated transcription factor 1)
- CDC37 (cell division cycle 37, HSP90 cochaperone)
- CLASRP (CLK4 associating serine/arginine rich protein)
- CLK2 (CDC like kinase 2)
- CLK3 (CDC like kinase 3)
- DDIT4L (DNA damage inducible transcript 4 like)
- ELAVL2 (ELAV like RNA binding protein 2)
- FKBP5 (FKBP prolyl isomerase 5)
- GEMIN2 (gem nuclear organelle associated protein 2)
- GPATCH8 (G-patch domain containing 8)
- HNRNPC (heterogeneous nuclear ribonucleoprotein C)
- HOXB6 (homeobox B6)
- HOXB7 (homeobox B7)
- HOXC4 (homeobox C4)
- HSP90AA1 (heat shock protein 90 alpha family class A member 1)
- HSP90AB1 (heat shock protein 90 alpha family class B member 1)
- INCA1 (inhibitor of CDK, cyclin A1 interacting protein 1)
- JMJD6 (jumonji domain containing 6, arginine demethylase and lysine hydroxylase)
- KPNA1 (karyopherin subunit alpha 1)
- KPNA2 (karyopherin subunit alpha 2)
- KPNB1 (karyopherin subunit beta 1)
- KRTAP10-3 (keratin associated protein 10-3)
- LARP1 (La ribonucleoprotein 1, translational regulator)
- LBR (lamin B receptor)
- LNX1 (ligand of numb-protein X 1)
- LRRC1 (leucine rich repeat containing 1)
- LUC7L (LUC7 like)
- LUC7L2 (LUC7 like 2, pre-mRNA splicing factor)
- MEPCE (methylphosphate capping enzyme)
- MOV10 (Mov10 RNA helicase)
- NEDD4 (NEDD4 E3 ubiquitin protein ligase)
- NKAPL (NFKB activating protein like)
- NRDC (nardilysin convertase)
- NXF1 (nuclear RNA export factor 1)
- OAS2 (2'-5'-oligoadenylate synthetase 2)
- PABPC1 (poly(A) binding protein cytoplasmic 1)
- PABPC4 (poly(A) binding protein cytoplasmic 4)
- PNN (pinin, desmosome associated protein)
- PPHLN1 (periphilin 1)
- PPIG (peptidylprolyl isomerase G)
- PRMT1 (protein arginine methyltransferase 1)
- PRMT5 (protein arginine methyltransferase 5)
- PRPF38B (pre-mRNA processing factor 38B)
- PSME3 (proteasome activator subunit 3)
- PSME3IP1 (proteasome activator subunit 3 interacting protein 1)
- RBBP6 (RB binding protein 6, ubiquitin ligase)
- RBMX (RNA binding motif protein X-linked)
- RBMY1A1 (RNA binding motif protein Y-linked family 1 member A1)
- RBMY1J (RNA binding motif protein Y-linked family 1 member J)
- RNF8 (ring finger protein 8)
- RNPS1 (RNA binding protein with serine rich domain 1)
- RSRP1 (arginine and serine rich protein 1)
- SAFB2 (scaffold attachment factor B2)
- SAG (S-antigen visual arrestin)
- SCRIB (scribble planar cell polarity protein)
- SDCBP (syndecan binding protein)
- SH2B2 (SH2B adaptor protein 2)
- SIRT1 (sirtuin 1)
- SLAMF7 (SLAM family member 7)
- SNIP1 (Smad nuclear interacting protein 1)
- SNRNP35 (small nuclear ribonucleoprotein U11/U12 subunit 35)
- SNRNP70 (small nuclear ribonucleoprotein U1 subunit 70)
- SRPK2 (SRSF protein kinase 2)
- SRRM2 (serine/arginine repetitive matrix 2)
- SRSF1 (serine and arginine rich splicing factor 1)
- SRSF10 (serine and arginine rich splicing factor 10)
- SRSF3 (serine and arginine rich splicing factor 3)
- SRSF7 (serine and arginine rich splicing factor 7)
- SRSF8 (serine and arginine rich splicing factor 8)
- SUMO3 (small ubiquitin like modifier 3)
- SUV39H1 (SUV39H1 histone lysine methyltransferase)
- TERF1 (telomeric repeat binding factor 1)
- TERF2 (telomeric repeat binding factor 2)
- THRAP3 (thyroid hormone receptor associated protein 3)
- TINF2 (TERF1 interacting nuclear factor 2)
- TNPO3 (transportin 3)
- TOPORS (TOP1 binding arginine/serine rich protein, E3 ubiquitin ligase)
- TP53 (tumor protein p53)
- TRA2A (transformer 2 alpha homolog)
- TRA2B (transformer 2 beta homolog)
- U2AF2 (U2 small nuclear RNA auxiliary factor 2)
- UBE2O (ubiquitin conjugating enzyme E2 O)
- USP11 (ubiquitin specific peptidase 11)
- USP7 (ubiquitin specific peptidase 7)
- USP9X (ubiquitin specific peptidase 9 X-linked)
- USP9Y (ubiquitin specific peptidase 9 Y-linked)
- VIRMA (vir like m6A methyltransferase associated)
- YTHDC1 (YTH N6-methyladenosine RNA binding protein C1)
- YWHAG (tyrosine 3-monooxygenase/tryptophan 5-monooxygenase activation protein gamma)
- YWHAH (tyrosine 3-monooxygenase/tryptophan 5-monooxygenase activation protein eta)
- YWHAZ (tyrosine 3-monooxygenase/tryptophan 5-monooxygenase activation protein zeta)
- ZC3H13 (zinc finger CCCH-type containing 13)
- ZC3H18 (zinc finger CCCH-type containing 18)
- ZNF263 (zinc finger protein 263)
- ZNF473 (zinc finger protein 473)
- ZNF638 (zinc finger protein 638)
- ZNF777 (zinc finger protein 777)
- ZNF835 (zinc finger protein 835)
